Organism: Homo sapiens
Source: Enrichr library Rummagene signatures
Set type: gene sets mined from supplementary tables of open-access papers
Resource: https://rummagene.com/

Labelled down (140):
ACLY, ACOX2, ADAM19, ADGRG1, AKR1B1, ALOX5AP, ANXA8, ANXA8L1, AOX1, BAMBI, BDKRB1, BHLHE40, BIRC3, C3, CAMK2B, CCL20, CCN1, CCN2, CCND2, CDH1, CEBPB, CFB, CLDN7, CNN3, COL17A1,
COL4A1, COL7A1, CPVL, CSF3, CSRNP1, CTXN1, CXCL1, CXCL2, CXCL3, CYP1B1, CYTH1, DCN, DHCR7, DMBT1, EFNA1, F3, FASN, FGFBP1, FHOD3, FLRT3, FOSB, FOXQ1, FST, GBP1, GBP2,
GBP3, GPX1, HES1, HMGB3, HMGCR, HMGCS1, HOXC6, HSD17B2, HSF2BP, HSPA5, IFI27, IFI27L1, IFI27L2, IFITM2, IFITM3, IFNGR1, IL1A, IL1B, IL24, IRAK2, JUN, KLK5, KPNA2, KRT5, KRT8,
KYNU, LAMB3, MAFB, MAL2, MAOA, MFGE8, MSMO1, MT1X, MT2A, MTSS1, MUC1, NEK2, NET1, NFKB2, NFKBIZ, NQO1, NREP, PALLD, PER2, PHGDH, PHLDB1, PID1, PIM1, PLAU, PMEPA1,
RELB, RND3, ROS1, S100A8, S100A9, SAA1, SAA2, SAT1, SCD, SCG5, SCNN1G, SERPINB2, SERPINE2, SFRP1, SH3BP4, SIK1, SLC25A23, SLC38A2, SLC46A3, SLIT2, SOD2, SOX9, SPINK6, SPRY4, SQLE,
SQSTM1, SRGAP3, SRGN, TACSTD2, TAGLN, TAP1, TFRC, THBS1, TNFAIP3, TNIP1, TNNI2, TUFT1, TXNIP, TXNRD1, UBE2C

Gene set: PMC3708725-supp E12-10-0737v1 mc-E12-10-0737-s02.xls-Top Loadings-PC2-- Including Genes With Eigenvalues Down To An Absolute Value Of 4 0
Study: PMC3708725
